Organism: Mus musculus
Source: Alliance of Genome Resources curated wild-type expression
Aspect: anatomical structure
Further genes annotated only to more specific terms: 1079

Genes expressed here (3):
- Ncam1 (neural cell adhesion molecule 1): (TS25, immunohistochemistry) PMID:9226036
- Notch1 (notch 1): (TS25, immunohistochemistry) PMID:36006534
- Cebpa (CCAAT/enhancer binding protein alpha): (TS26, immunohistochemistry) PMID:18328085

Structure: integumental system gland
Identifier: EMAPA:17758
Parent terms: is a gland; part of integumental system
Child terms with annotated genes: mammary gland (1040); skin gland (57)
